Disease: autosomal recessive Segawa syndrome
Species: Caenorhabditis elegans
Database: Alliance of Genome Resources disease annotations
Description: A dystonia that is characterized by onset in infancy of dopa-responsive dystonia and that has material basis in homozygous or compound heterozygous mutation in the tyrosine hydroxylase gene (TH) on chromosome 11p15.
Identifier: DOID:0051059
Synonyms: autosomal recessive DOPA-responsive dystonia; Dystonia, Dopa-Responsive, With Or Without Hyperphenylalaninemia, Autosomal Recessive; infantile parkinsonism, autosomal recessive; Segawa Syndrome, Autosomal Recessive; TH-deficient dopa-responsive dystonia; TH-deficient DRD
Parent terms: is a autosomal recessive disease; is a dystonia
Evidence codes: IEA electronic annotation

Associated genes (1):
- cat-2 (Biopterin-dependent aromatic amino acid hydroxylase family profile domain-containing protein;Tyrosine 3-monooxygenase): implicated via orthology, IEA based on TH (Hsa), Th (Mmu)
